microRNA set: UGCCACA
Species: Homo sapiens
Database: miEAA, miRBase Seed family mature

microRNAs (1):
hsa-miR-3064-3p
